Organism: Caenorhabditis elegans
Source: WormCat

Genes (26):
C10G11.8, dss-1, F35G12.12, F37A4.5, F40G9.17, F56F11.4, pbs-6, psmd-9, rpn-1, rpn-10, rpn-11, rpn-12, rpn-2, rpn-3, rpn-5, rpn-6.1, rpn-6.2, rpn-7, rpn-8, rpn-9, rpt-1, rpt-2, rpt-3, rpt-4, rpt-5,
rpt-6

Category: Proteolysis proteasome: 19S
